# GOBP_DOSAGE_COMPENSATION_BY_INACTIVATION_OF_X_CHROMOSOME

Organism: Mus musculus
Source: MSigDB 2026.2.Mm, GO biological process

dosage compensation by inactivation of X chromosome

Members (26):
- Brca1 (breast cancer 1, early onset)
- Cdyl (chromodomain protein, Y chromosome-like)
- Ctcf (CCCTC-binding factor)
- Firre (functional intergenic repeating RNA element)
- Hdac3 (histone deacetylase 3)
- Hnrnpk (heterogeneous nuclear ribonucleoprotein K)
- Hnrnpu (heterogeneous nuclear ribonucleoprotein U)
- Jarid2 (jumonji and AT-rich interaction domain containing 2)
- Kat8 (K(lysine) acetyltransferase 8)
- Lbr (lamin B receptor)
- Lrif1 (ligand dependent nuclear receptor interacting factor 1)
- Macroh2a1 (macroH2A.1 histone)
- Macroh2a2 (macroH2A.2 histone)
- Mettl3 (methyltransferase 3, N6-adenosine-methyltransferase complex catalytic subunit)
- Ncor2 (nuclear receptor co-repressor 2)
- Pcgf3 (polycomb group ring finger 3)
- Pcgf5 (polycomb group ring finger 5)
- Prdm14 (PR domain containing 14)
- Rbm15 (RNA binding motif protein 15)
- Rbm15b (RNA binding motif protein 15B)
- Rlim (ring finger protein, LIM domain interacting)
- Smchd1 (SMC hinge domain containing 1)
- Spen (spen family transcription repressor)
- Suz12 (SUZ12 polycomb repressive complex 2 subunit)
- Ythdc1 (YTH domain containing 1)
- Zfy2 (zinc finger protein 2, Y-linked)

Exact source: GO:0009048
